damaged DNA binding (GO:0003684)
Danio rerio, FishEnrichr library GO Molecular Function 2018

Set type: genes annotated to a Gene Ontology molecular function

Genes (23):
rpa2, msh2, msh5, nbn, ercc1, rpa1, ddb1, dclre1c, xpc, cry-dash, msh3, msh4, rbbp8, rpa3, aptx, msh6, rps3, xpa, ercc4, ddb2, dclre1b, ercc2, dclre1a
